Organism: Mus musculus
Source: Gene Ontology annotations
Aspect: cellular component
Evidence codes: IBA biological aspect of ancestor; IDA direct assay; IEA electronic annotation; ISO sequence orthology; ISS sequence or structural similarity; TAS traceable author statement

Genes annotated directly (20):
- Exoc3 (exocyst complex component 3): located in, TAS
- Cpe (carboxypeptidase E): located in, IDA PMID:16219686; TAS
- Ica1 (islet cell autoantigen 1): is active in, IBA | located in, ISS; IEA; ISO
- Syt4 (synaptotagmin IV): located in, ISO; IEA
- Chgb (chromogranin B): is active in, IDA PMID:30456382
- Vamp2 (vesicle-associated membrane protein 2): located in, TAS
- Tcirg1 (T cell, immune regulator 1, ATPase, H+ transporting, lysosomal V0 protein A3): located in, IDA PMID:17046993
- Ca4 (carbonic anhydrase 4): located in, IEA; ISO
- Slc18b1 (solute carrier family 18, subfamily B, member 1): located in, IDA PMID:28082679
- Tmem184a (transmembrane protein 184a): located in, IDA PMID:19097053
- Tmed10 (transmembrane p24 trafficking protein 10): located in, IDA PMID:17101722
- Dbh (dopamine beta hydroxylase): is active in, IBA | located in, IDA PMID:7961964; IEA; ISO
- Scg3 (secretogranin III): is active in, IBA | located in, IDA PMID:16219686
- Pam (peptidylglycine alpha-amidating monooxygenase): located in, ISS
- Slc30a8 (solute carrier family 30 (zinc transporter), member 8): is active in, IDA (part of secretory granule) PMID:20424817 | located in, ISS; IEA; ISO
- Sycn (syncollin): located in, IEA
- Slc30a5 (solute carrier family 30 (zinc transporter), member 5): located in, ISS; IEA; ISO
- Slc18a2 (solute carrier family 18 (vesicular monoamine), member 2): located in, ISS; ISO
- Rab26 (RAB26, member RAS oncogene family): located in, IDA PMID:20038531
- Ptprn2 (protein tyrosine phosphatase receptor type N polypeptide 2): located in, IDA PMID:19361477

Genes annotated directly: located in, ISO (6):
Cd177, Lypd10, Lypd11, Slc18a1, Vamp7, Vamp8

Genes annotated directly: is active in, IBA (6):
Ica1l Itpr1 Itpr2 Itpr3 Moxd1 Moxd2

Further genes annotated to more specific terms (93):
Tmem225, Ptprn, Aqp1, Ift88, Tmem190, Anxa4, Glipr1l1, Tmem63b, Pla1a, Zpbp, Lamp3, Syt1, Usp8, Dmbt1, Rab6a, Tmem95, Slc11a1, Sun1, Eqtn, Abca3, Hyal5, Actn1, Spaca1, Rnd2, Serpina5,
Tekt3, Izumo1, Cfap65, Spaca3, Lamp2, Acrbp, Pkdrej, Flot2, Hyal3, Snca, Spaca4, Cuzd1, Trip11, Dnajc5, Adam8, Vamp1, Kif1a, Vps13c, Stxbp2, Anxa7, Slc9a4, Stxbp5, Dcst1, Gp2, Ace3,
Slc2a3, Slc17a9, Izumo3, Cylc1, Cd46, Ccdc136, Mfge8, Kcnq1, Rab27b, Cav1, Atp8b5, Tmco2, Sri, Zg16, Slc30a2, Pnliprp2, Syt5, Fam170b, Tmed2, Dcst2, Cav2, Tex101, Abcc4, Cyb561, Scamp1,
Abhd2, Stx3, Atp8a1, Zp3r, Clca1, Spaca6, Spata31, Selp, Cadps, Bsg, Creb3l4, Pcsk4, Sparc, Abca12, Atp8b3, Vps13b, Rab5a, Syt2

GO term: secretory granule membrane
The lipid bilayer surrounding a secretory granule.
Identifier: GO:0030667
Parent terms: is a cytoplasmic vesicle membrane; is a bounding membrane of organelle; part of secretory granule
Child terms with annotated genes: acrosomal membrane (49); platelet dense granule membrane (3); platelet alpha granule membrane (3); dense core granule membrane (11); azurophil granule membrane (2); specific granule membrane (1); chromaffin granule membrane (9); zymogen granule membrane (20); tertiary granule membrane (5); lamellar body membrane (4)
